# NAD+ diphosphatase activity

Organism: Escherichia coli K-12
Source: Gene Ontology annotations
Aspect: molecular function
Evidence codes: EXP inferred from experiment; IDA direct assay; IEA electronic annotation

Catalysis of the reaction: NAD+ + H2O = AMP + NMN.

Genes annotated directly (1):
- nudC (RNA decapping hydrolase): enables, IDA PMID:25533955; EXP PMID:7829480; IEA

Identifier: GO:0000210
Synonyms: NAD(+) pyrophosphatase activity; NAD+ phosphohydrolase activity; NAD+ pyrophosphatase activity
Parent terms: is a dinucleotide phosphatase activity
